Organism: Homo sapiens
Source: DoRothEA, low-confidence levels D and E
Confidence scale: A (highest, curated) to E (lowest, predicted from motifs or co-expression)

Confidence E, negative mode of regulation (1):
CCL2

Confidence E, positive mode of regulation (962):
A3GALT2, ABCA5, ABCC11, ABR, ABTB3, ACADVL, ACAP1, ACAP2, ACER2, ACOT2, ACSS3, ADAM17, ADAMTS6, ADAR, ADAT1, AFDN, AFF1, AFF4, AGBL4, AGMO, AGO1, AGO2, AGO3, AGTR2, AHSP,
AKAP11, ALG11, ALK, ALKBH7, ALOX5AP, ANAPC11, ANKFY1, ANKHD1, ANKIB1, ANKRD12, ANKRD17, ANKRD26, ANKRD30B, ANKS6, ANTKMT, AP1G1, APAF1, APOBEC2, AQP5, AQR, ARAP1, ARFGEF2, ARHGAP32, ARHGAP42, ARHGAP5,
ARHGAP9, ARHGEF10, ARHGEF12, ARHGEF9, ARID1B, ARID2, ARID4B, ARL10, ARL2, ARNT, ARPC4, ARSB, ASAP2, ASH1L, ASXL2, ATAD3B, ATM, ATOH1, ATP10B, ATP11B, ATP13A3, ATP5F1D, ATP5ME, ATP5MJ, ATP5MK,
ATP5PO, ATP6V1B2, ATP7A, ATRX, ATXN1, ATXN1L, ATXN7, AURKAIP1, AXDND1, B3GALNT2, B4GALNT2, BAD, BAZ2A, BAZ2B, BBLN, BBS7, BBX, BCL7C, BCL9L, BDP1, BEAN1, BEX4, BFSP1, BHLHE40, BIRC6,
BLTP1, BMAL1, BMP2K, BMX, BNIP3L, BOD1L1, BORCS6, BPTF, BRD10, BRWD3, BTAF1, BTBD3, BTBD7, C18orf54, C19orf53, C1GALT1, C1orf122, C1QTNF7, C1QTNF9B, C21orf91, C5orf58, C6orf58, C8orf82, C8orf89, CACNB2,
CALB1, CAMSAP2, CAND1, CAPN3, CARD14, CARTPT, CASP12, CASP8AP2, CBL, CCDC117, CCDC186, CCDC190, CCDC63, CCER1, CCL8, CCNA2, CCNK, CCP110, CDC42BPA, CDC5L, CDH13, CDHR4, CDK12, CDKL3, CDKL5,
CDKN2A, CEBPZ, CEMIP2, CEP170, CEP350, CFAP61, CFAP91, CFAP99, CHCHD5, CHD2, CHD6, CHD8, CHD9, CHM, CHMP2B, CIP2A, CLASP2, CLCC1, CLDN16, CLEC7A, CLINT1, CLIP4, CLOCK, CLPP, CNDP2,
CNOT1, CNOT7, CNTRL, COG3, COG5, COL6A3, COMMD1, COMP, COPS9, CORO2B, COX14, COX4I1, COX5B, COX6A1, COX6B1, COX7A2, CPE, CPEB4, CPLANE1, CPLX2, CPNE1, CPSF6, CREB1, CREB5, CREBBP,
CRHBP, CRYBG3, CSNK1A1, CTNNB1, CTNND1, CUTA, CYLD, CYP2B6, CYP3A7, CYRIB, CYYR1, DAZ2, DCLK1, DDHD1, DDX46, DDX55, DDX6, DEFB107B, DENND11, DENND4A, DENND4C, DERL1, DGKH, DHX15, DHX9,
DICER1, DIP2B, DIP2C, DKC1, DLGAP1, DLGAP2, DMGDH, DMXL1, DNAJB14, DNAJC24, DOCK1, DOCK4, DOCK7, DOP1A, DPM3, DPP8, DPY19L2, DST, DYNAP, DYNC1LI2, DYRK1A, DYRK4, EBLN2, ECI1, EDF1,
EEA1, EGFR, EIF2AK2, EIF3G, EIF3K, ELK4, ELOB, ENAH, ENTHD1, ENTPD4, EP300, ERAP2, ERBIN, ERC2, ERCC6L2, ERI1, ERI3, ERV3-1, ERVW-1, ESRRB, ESRRG, F8, FAM106A, FAM13B, FAM217A,
FAU, FBF1, FBXO11, FBXW10B, FBXW2, FER, FGF11, FGF3, FGL1, FIRRM, FIS1, FKTN, FLNB, FNBP1, FNDC3A, FNDC3B, FOXJ3, FOXP2, FOXP3, FREM2, FRS2, FSIP2, FUBP1, FUT5, FYN,
FZD6, GABRR2, GADD45GIP1, GALNT2, GAPVD1, GARRE1, GBA3, GCNT1, GET1, GIGYF2, GIT2, GKN1, GLT1D1, GLYATL2, GNL3L, GOLGA6A, GOLGA6B, GOLGA6C, GOLGA6D, GOLGA6L10, GOLGA6L4, GOLGA6L9, GOLGA8G, GOLGA8H, GOLGA8J,
GOLGA8M, GOLGA8N, GOLGA8O, GOLGA8R, GP9, GPATCH2L, GPR119, GPR75, GREB1, GRIK1, GRIK2, GRIP2, GRK7, GTF2I, H3C1, H3C14, HCFC2, HCN1, HEATR1, HEATR5B, HECTD1, HECTD2, HECTD4, HELZ, HERC1,
HERC3, HIGD2A, HINT2, HIPK1, HIVEP2, HMBOX1, HMG20A, HOOK3, HOXD12, HRH1, HTR3B, HTR3D, IL17A, INO80D, IPO11, IQGAP1, IQGAP2, IREB2, ISG15, ISOC2, ITGA6, ITPRIPL2, ITSN2, IVD, JCHAIN,
JMJD1C, KAT6A, KATNIP, KCNMA1, KCTD3, KCTD9, KDM5A, KIAA0586, KIAA1328, KIDINS220, KIF1B, KIF2A, KIF3A, KIF3B, KITLG, KLHL11, KLHL31, KMT2A, KMT2C, KMT2D, KMT2E, KPNA1, KPNA4, KRTAP19-2, KRTAP29-1,
KTN1, LAMB4, LAMTOR1, LATS1, LCN2, LCOR, LCP1, LGSN, LINC03041, LMBRD2, LMO2, LONP2, LRIF1, LRP10, LRP6, LRRC2, LRRC37A3, LRRC52, LRRFIP1, LTB, LTN1, LUZP1, LYPD5, LYZL6, M6PR,
MAB21L3, MACF1, MAGEB1, MAN1A1, MAP3K2, MAP3K8, MARCHF6, MCF2, MCRIP1, MDS2, MED1, MED12L, MED13, MED13L, MED14, MED23, MEF2A, MEF2C, METTL26, MFAP3, MIB1, MICAL3, MICOS13, MIER3, MKLN1,
MLLT10, MMP28, MOG, MOGAT1, MON2, MRGPRX4, MRLN, MRPL11, MRPL23, MRPL28, MRPL50, MRPL54, MRPS21, MS4A13, MTARC1, MTIF2, MTPAP, MX1, MYCBP2, MYO5A, MYO6, MYO9A, MYSM1, MZT2B, N4BP2,
NACA2, NAT1, NAXD, NBEAL1, NBPF10, NBPF9, NCBP3, NCOA1, NCOA2, NCR3LG1, NDUFA1, NDUFA13, NDUFA2, NDUFA3, NDUFB10, NDUFB11, NDUFB7, NDUFB8, NDUFC2, NDUFC2-KCTD14, NDUFS5, NDUFS6, NDUFS8, NDUFV2, NEMF,
NENF, NF1, NFATC3, NFKB1, NHLRC2, NHSL2, NIN, NIPBL, NIPSNAP3B, NLRP4, NNT, NOSIP, NOTCH2, NOTCH2NLA, NPAT, NPEPPS, NR2C2, NRG3, NRIP1, NRN1L, NSD3, NSMCE1, NSRP1, NT5C, NT5C2,
NUFIP2, NUP153, NUP160, NUP205, NUPR1, NUSAP1, OAZ1, ODAD4, OPHN1, OR10J1, OR1L6, OR2AG2, OR2B3, OR2L2, OR2L3, OR2L5, OR2L8, OR2T8, OR4C3, OR4C6, OR4D5, OR51V1, OR52E2, OR56A5, OR56B1,
OR5AU1, OR5D13, OR5K4, OR5M8, OR5V1, OR8D1, OR8U1, OR8U3, ORC4, OTUB1, OTUD4, PAFAH2, PANK3, PAXBP1, PBRM1, PCDHA12, PCDHA13, PCDHGA10, PCDHGA4, PCNX1, PCNX4, PCSK7, PDE4A, PDX1, PEAK1,
PET100, PFDN5, PHC3, PHF20L1, PHIP, PIAS1, PICALM, PIEZO1, PIGK, PIGT, PIK3C2A, PIK3C3, PIKFYVE, PIN1, PKN2, PLEKHG5, PLEKHM3, PLOD2, PLRG1, PNPLA8, PNPO, POF1B, POGK, POLK, POLN,
POLR2B, POLR2I, POLR2J, POLR3A, POMK, POP5, PPARG, PPIC, PPIG, PPIP5K2, PPP1R12A, PPP2CB, PPP6R3, PRDM2, PRKAA1, PRP4K, PRPF40A, PRR23D1, PRRC1, PRRC2B, PRRC2C, PRRG4, PSMB6, PSMD4, PSMG4,
PTAR1, PTPN12, PTPN4, PUM1, PURA, PUS7L, PWP1, QPCTL, QSER1, R3HCC1L, RAB11FIP2, RAB11FIP3, RAB3GAP2, RAB7A, RABGAP1L, RADIL, RALGAPA1, RALGAPB, RALYL, RAPGEF2, RAPH1, RASA1, RASAL2, RBM15, RBM23,
RBM41, RBM43, RC3H2, RECQL, REL, RESF1, REV1, REV3L, RFX7, RIC1, RICTOR, RIF1, RIN2, RNASE9, RNASEH1, RNF111, RNF169, RNF181, RNF20, RNF40, RO60, ROCK1, RPAP2, RPL10A, RPL11,
RPL13, RPL13A, RPL14, RPL18, RPL18A, RPL19, RPL27, RPL27A, RPL28, RPL29, RPL32, RPL35, RPL36, RPL37A, RPL38, RPL41, RPL7A, RPL8, RPLP1, RPLP2, RPRD1B, RPS10, RPS11, RPS14, RPS15,
RPS17, RPS19, RPS19BP1, RPS20, RPS28, RPS29, RPS5, RPS6KA3, RPS8, RPS9, RPSA, RTEL1, RUNX1T1, RWDD1, S100A4, SAXO1, SBF2, SCAF11, SCAF8, SCAND1, SCML4, SCYL3, SDHAF2, SEC24B, SEC24C,
SEMA7A, SENP6, SETD5, SETX, SF3B1, SF3B5, SGMS1, SH2B3, SHPRH, SLC12A1, SLC12A8, SLC17A2, SLC2A5, SLC2A6, SLC30A3, SLC35A3, SLC35F5, SLC60A2, SLC6A14, SLC8A1, SLC9A4, SLC9B2, SLC9C2, SLCO1B3, SLCO1B7,
SLCO2B1, SLIRP, SLMAP, SMAD1, SMAD5, SMARCAD1, SMARCC2, SMC3, SMC4, SMCHD1, SMG1, SMG6, SMIM24, SMIM8, SNRNP200, SNRPD2, SNTB2, SNX13, SNX25, SNX7, SOCS5, SON, SOS1, SP1, SP100,
SP140L, SPAG9, SPATA46, SPC25, SPEM1, SPEN, SPG11, SPRY2, SPTLC1, SREK1, SSH2, SSNA1, SSU72, STAG1, STAM2, STARD8, STIL, STK4, STRN, STUM, STX17, STXBP3, SUCNR1, SVEP1, SVIL,
SYDE2, SYNJ1, SYNRG, TAB3, TAF1, TAF2, TAF4B, TANC1, TAOK1, TAS2R19, TAS2R20, TAS2R46, TASOR2, TBC1D5, TCF12, TCF4, TCP11L2, TET2, THOC2, THOC5, THTPA, TIMM13, TIMM17B, TIMM44, TMEM117,
TMEM131, TMEM161B, TMEM182, TMEM212, TMEM219, TMEM253, TMEM256, TMEM268, TMF1, TMPPE, TMX3, TNF, TNKS2, TNPO1, TNRC6B, TOP2B, TOPBP1, TOX4, TP53BP1, TPR, TRAPPC10, TRAPPC11, TRIM33, TRIM44, TRIO,
TRIP11, TRIR, TRPM3, TRPM7, TRPM8, TRRAP, TSBP1, TSPAN1, TSSK4, TSTD2, TTBK2, TTC23L, TTI2, TTN, TUT4, TXK, TXNRD1, UBA52, UBAC1, UBE4A, UBL5, UBN2, UBR1, UBR4, UBR5,
UBXN4, UBXN7, UGT2A1, UQCR10, UQCR11, USF3, USH2A, USP28, USP34, USP37, USP47, USP8, USP9X, UTRN, UXT, VHL, VN1R2, VPS13A, VPS13B, VPS13C, VPS13D, WBP2NL, WDFY3, WDR11, WDR26,
WDR44, WDR64, WNK1, WRN, WWC2, XIAP, XPO4, XPO7, XRN1, YJU2, YLPM1, YPEL2, ZBED2, ZBED6, ZBTB11, ZBTB17, ZBTB37, ZBTB41, ZBTB7C, ZC2HC1C, ZC3H13, ZC3HAV1L, ZDBF2, ZDHHC14, ZDHHC17,
ZDHHC2, ZDHHC21, ZFAND4, ZFC3H1, ZFP28, ZFP37, ZFP82, ZFP90, ZFYVE16, ZKSCAN8, ZMYND8, ZNF219, ZNF236, ZNF292, ZNF320, ZNF35, ZNF37A, ZNF384, ZNF432, ZNF442, ZNF445, ZNF460, ZNF496, ZNF500, ZNF521,
ZNF548, ZNF573, ZNF611, ZNF688, ZNF699, ZNF75A, ZNF770, ZNF805, ZNF81, ZNF852, ZNF891, ZNG1A

Transcription factor: NFAT5 (nuclear factor of activated T cells 5)
